palmoplantar keratosis
Mus musculus, Rat Genome Database disease ontology annotations

A keratosis characterized by abnormal thickening of the palms and the soles.

Identifier: DOID:3390
Synonyms: Hyperkeratosis Palmaris et Plantaris; Keratosis Palmaris et Plantaris; Palmoplantar Keratoderma; Palmoplantar Keratodermas; palmo-plantar keratodermas; Palmoplantar Keratoses
Parent terms: is a keratosis; is a Genetic Skin Diseases
Child terms with annotated genes: nonepidermolytic palmoplantar keratoderma (10); Bart-Pumphrey syndrome (1); CEDNIK syndrome (2); punctate palmoplantar keratoderma (1); mal de Meleda (2); inflammatory poikiloderma with hair abnormalities and acral keratoses (1); keratosis palmoplantaris striata (3); Vohwinkel syndrome (1); palmoplantar keratoderma-deafness syndrome (2); palmoplantar keratoderma-esophageal carcinoma syndrome (1); Naegeli-Franceschetti-Jadassohn syndrome (1); Schopf-Schulz-Passarge syndrome (1); mutilating palmoplantar keratoderma with periorificial keratotic plaques (3); Papillon-Lefevre disease (1); Keratoderma-Ichthyosis-Deafness Syndrome, Autosomal Recessive (1); Cole Disease (1); Palmoplantar Hyperkeratosis with Squamous Cell Carcinoma of Skin and Sex Reversal (1); Diffuse Palmoplantar Keratoderma (7); Palmoplantar Hyperkeratosis and True Hermaphroditism (1); Keratoderma Palmoplantaris Transgrediens (1); Basaran Yilmaz Syndrome (1); Alopecia Congenita Keratosis Palmoplantaris (1); Congenital Erythroderma with Palmoplantar Keratoderma, Hypotrichosis, and Hyper-IgE (2); Cancer, Alopecia, Pigment Dyscrasia, Onychodystrophy, and Keratoderma (1)
Evidence codes: IAGP association of genotype and phenotype; ISO sequence orthology

Genes annotated directly (16):
- Krt9 (keratin 9): ISO from ClinVar PMID:22262370
- Krt2 (keratin 2): ISO from ClinVar
- Gja1 (gap junction protein, alpha 1): ISO PMID:25168385
- Dsp (desmoplakin): ISO from ClinVar PMID:11841538
- Alox12b (arachidonate 12-lipoxygenase, 12R type): ISO from ClinVar PMID:25741868
- Jup (junction plakoglobin): ISO PMID:10902626
- Dkc1 (dyskeratosis congenita 1, dyskerin): ISO from ClinVar
- Sack1g (scaffolding CK1 anchoring protein G): ISO from OMIA PMID:10701186
- Slurp2 (secreted Ly6/Plaur domain containing 2): IAGP from MouseDO
- Slurp1 (secreted Ly6/Plaur domain containing 1): ISO PMID:11285253; ISO from CTD PMID:25168896
- Gjb2 (gap junction protein, beta 2): ISO from CTD PMID:16172043
- Serpinb7 (serine (or cysteine) peptidase inhibitor, clade B, member 7): ISO from ClinVar PMID:24207119
- Slc12a2 (solute carrier family 12, member 2): ISO from ClinVar PMID:25741868
- Tuft1 (tuftelin 1): IAGP from MouseDO
- Aagab (alpha- and gamma-adaptin binding protein): ISO from CTD PMID:23064416; ISO from ClinVar PMID:25741868
- Wnt10a (WNT family member 10A): ISO from ClinVar PMID:24449199

Further genes annotated to more specific terms (22):
Snap29, Trpv3, Kank2, Dsg1a, Tuba8, Sash1, Krt16, Snrnp48, Enpp1, Mbtps2, Rhbdf2, Rspo1, Ltv1, Ctsc, Krt1, Vps33b, Serpina12, Krt14, Gjb6, Gjb3, Aqp5, Perp
